Organism: Homo sapiens
Source: Harmonizome dataset DISEASES Text-mining Gene-Disease Association Evidence Scores
Set type: disease
Association: gene-disease associations from automated text-mining of biomedical literature
Measurement: association by text-mining

Genes (30):
- KRT7 (keratin 7)
- MUC6 (mucin 6, oligomeric mucus/gel-forming (gene/pseudogene))
- KRT20 (keratin 20)
- CTNNB1 (catenin beta 1)
- MUC5B (mucin 5B, oligomeric mucus/gel-forming)
- CYS1 (cystin 1)
- GNRH1 (gonadotropin releasing hormone 1)
- NHS (NHS actin remodeling regulator)
- MUC1 (mucin 1, cell surface associated)
- MKI67 (marker of proliferation Ki-67)
- EPM2A (EPM2A glucan phosphatase, laforin)
- MUC2 (mucin 2, oligomeric mucus/gel-forming)
- PGR (progesterone receptor)
- ESR1 (estrogen receptor 1)
- MUC4 (mucin 4, cell surface associated)
- CALD1 (caldesmon 1)
- TP53 (tumor protein p53)
- KRT14 (keratin 14)
- BMP2 (bone morphogenetic protein 2)
- KRT8 (keratin 8)
- MLANA (melan-A)
- KRT5 (keratin 5)
- AMH (anti-Mullerian hormone)
- PIK3CA (phosphatidylinositol-4,5-bisphosphate 3-kinase catalytic subunit alpha)
- FGFR2 (fibroblast growth factor receptor 2)
- CCND1 (cyclin D1)
- CDKN1B (cyclin dependent kinase inhibitor 1B)
- MSH2 (mutS homolog 2)
- CDKN1A (cyclin dependent kinase inhibitor 1A)
- MLH1 (mutL homolog 1)

Set: adenomyoma
A carcinosarcoma that has_material_basis_in gland and muscle components. (Human Disease Ontology, DOID_2609)
